GO term: endocardium morphogenesis
Species: Sus scrofa
Database: Gene Ontology annotations
Description: The process in which the anatomical structure of the endocardium is generated and organized. The endocardium is an anatomical structure comprised of an endothelium and an extracellular matrix that forms the innermost layer of tissue of the heart, and lines the heart chambers.
Identifier: GO:0003160
Parent terms: is a anatomical structure morphogenesis; part of endocardium development
Child terms with annotated genes: endocardium formation (1)
Aspect: biological process
Evidence codes: IEA electronic annotation

Genes annotated directly (1):
- NOTCH1 (notch receptor 1): involved in, IEA

Further genes annotated to more specific terms (1):
- PROX1 (prospero homeobox 1)
